Gene list: Synthesis of PE
Species: Homo sapiens
Database: Harmonizome dataset Reactome Pathways 2014
Link: http://www.reactome.org/PathwayBrowser/#/R-HSA-1483213
Set type: pathway

Genes (12):
- LPIN2 (lipin 2)
- CEPT1 (choline/ethanolamine phosphotransferase 1)
- ETNK2 (ethanolamine kinase 2)
- PHOSPHO1 (phosphoethanolamine/phosphocholine phosphatase 1)
- ETNK1 (ethanolamine kinase 1)
- SELENOI (selenoprotein I)
- CHKA (choline kinase alpha)
- PCYT2 (phosphate cytidylyltransferase 2, ethanolamine)
- CHKB (choline kinase beta)
- LPIN1 (lipin 1)
- LPIN3 (lipin 3)
- PISD (phosphatidylserine decarboxylase)
